microRNA set: DLEC1
Species: Homo sapiens
Database: miEAA, NPInter mature

microRNAs (29):
hsa-miR-106a-3p, hsa-miR-106b-3p, hsa-miR-148a-3p, hsa-miR-148b-3p, hsa-miR-152-3p, hsa-miR-17-3p, hsa-miR-20a-3p, hsa-miR-20b-3p, hsa-miR-302a-3p, hsa-miR-302b-3p, hsa-miR-302c-3p, hsa-miR-302d-3p, hsa-miR-302e, hsa-miR-372-3p, hsa-miR-373-3p, hsa-miR-519a-3p, hsa-miR-519b-3p, hsa-miR-519c-3p, hsa-miR-519d-3p, hsa-miR-520a-3p, hsa-miR-520b-3p, hsa-miR-520c-3p, hsa-miR-520d-3p, hsa-miR-520e-3p, hsa-miR-526b-3p,
hsa-miR-548t-5p, hsa-miR-628-3p, hsa-miR-647, hsa-miR-93-3p
